# Noc2p-Noc3p complex

Organism: Candida albicans SC5314
Source: Gene Ontology annotations
Aspect: cellular component
Evidence codes: IBA biological aspect of ancestor

A heterodimer associated with 66S preribosomes; predominantly nucleoplasmic, but also locates to the nucleolus; involved in ribosomal large subunit biogenesis.

Genes annotated directly (1):
- NOC2 (mRNA-binding ribosome synthesis protein): part of, IBA

Identifier: GO:0030691
Parent terms: is a Noc complex; part of preribosome, large subunit precursor
